# Giant axonal neuropathy ORPHA:643

Organism: Homo sapiens
Source: Enrichr library Orphanet Augmented 2021
Set type: genes associated with a disease
Resource: http://www.orphadata.org/

Genes (101):
- INTU (inturned planar cell polarity protein)
- KIAA1328 (KIAA1328)
- ASTN2 (astrotactin 2)
- MGA (MAX dimerization protein MGA)
- TMEM45A (transmembrane protein 45A)
- HECTD1 (HECT domain E3 ubiquitin protein ligase 1)
- AP000769
- MTPAP (mitochondrial poly(A) polymerase)
- SUGT1 (SGT1 assembly cochaperone of MIS12 kinetochore complex)
- ALMS1 (ALMS1 centrosome and basal body associated protein)
- ORC4 (origin recognition complex subunit 4)
- UBN2 (ubinuclein 2)
- ANKRD36C (ankyrin repeat domain 36C)
- MAB21L3 (mab-21 like 3)
- LCOR (ligand dependent nuclear receptor corepressor)
- MRPL42 (mitochondrial ribosomal protein L42)
- KPNA5 (karyopherin subunit alpha 5)
- ZNF451 (zinc finger protein 451)
- ZNF460 (zinc finger protein 460)
- LCLAT1 (lysocardiolipin acyltransferase 1)
- TBC1D8B (TBC1 domain family member 8B)
- GPATCH2 (G-patch domain containing 2)
- TRIM33 (tripartite motif containing 33)
- PUS7L (pseudouridine synthase 7 like)
- RIF1 (replication timing regulatory factor 1)
- GK5 (glycerol kinase 5)
- SMG1 (SMG1 nonsense mediated mRNA decay associated PI3K related kinase)
- TULP4 (TUB like protein 4)
- USP37 (ubiquitin specific peptidase 37)
- SMG1P1 (SMG1 pseudogene 1)
- ZNF483 (zinc finger protein 483)
- BIRC6 (baculoviral IAP repeat containing 6)
- USP8 (ubiquitin specific peptidase 8)
- LIN7C (lin-7 cell polarity scaffold C)
- BPTF (bromodomain PHD finger transcription factor)
- TIGD1 (tigger transposable element derived 1)
- SHPRH (SNF2 histone linker PHD RING helicase)
- OPHN1 (oligophrenin 1)
- ZNF273 (zinc finger protein 273)
- ZNF519 (zinc finger protein 519)
- CEP350 (centrosomal protein 350)
- BLOC1S6 (biogenesis of lysosomal organelles complex 1 subunit 6)
- POU2F1 (POU class 2 homeobox 1)
- SACK1A (scaffolding CK1 anchoring protein A)
- L2HGDH (L-2-hydroxyglutarate dehydrogenase)
- GAPVD1 (GTPase activating protein and VPS9 domains 1)
- MIPOL1 (mirror-image polydactyly 1)
- MED13 (mediator complex subunit 13)
- ZNF121 (zinc finger protein 121)
- ARIH1 (ariadne RBR E3 ubiquitin protein ligase 1)
- NEDD4 (NEDD4 E3 ubiquitin protein ligase)
- FRK (fyn related Src family tyrosine kinase)
- ADAM32 (ADAM metallopeptidase domain 32)
- CDKL5 (cyclin dependent kinase like 5)
- FSIP2 (fibrous sheath interacting protein 2)
- PARD6B (par-6 family cell polarity regulator beta)
- USP31 (ubiquitin specific peptidase 31)
- SMAD2 (SMAD family member 2)
- PLLP (plasmolipin)
- ZNF638 (zinc finger protein 638)
- AFG2A (AAA ATPase AFG2A)
- NOPCHAP1 (NOP protein chaperone 1)
- FTO (FTO alpha-ketoglutarate dependent dioxygenase)
- TOR1AIP2 (torsin 1A interacting protein 2)
- BDP1 (BDP1 general transcription factor IIIB subunit)
- RO60 (Ro60, Y RNA binding protein)
- CCDC122 (coiled-coil domain containing 122)
- FER (FER tyrosine kinase)
- SBNO1 (strawberry notch homolog 1)
- ANKRD36 (ankyrin repeat domain 36)
- ZNF562 (zinc finger protein 562)
- MMS22L (MMS22 like, DNA repair protein)
- ADAMTSL3 (ADAMTS like 3)
- PGM5P2 (phosphoglucomutase 5 pseudogene 2)
- EXPH5 (exophilin 5)
- UBR5 (ubiquitin protein ligase E3 component n-recognin 5)
- TAOK1 (TAO kinase 1)
- SCAI (suppressor of cancer cell invasion)
- WDPCP (WD repeat containing planar cell polarity effector)
- AGO3 (argonaute RISC catalytic component 3)
- MYO9A (myosin IXA)
- ASB3 (ankyrin repeat and SOCS box containing 3)
- ASH1L (ASH1 like histone lysine methyltransferase)
- FAM241A (family with sequence similarity 241 member A)
- BRWD1 (bromodomain and WD repeat domain containing 1)
- RALGAPA1 (Ral GTPase activating protein catalytic subunit alpha 1)
- ZNF891 (zinc finger protein 891)
- ZC3H14 (zinc finger CCCH-type containing 14)
- CCDC171 (coiled-coil domain containing 171)
- TBC1D32 (TBC1 domain family member 32)
- SENP5 (SUMO specific peptidase 5)
- TNRC6B (trinucleotide repeat containing adaptor 6B)
- TMEM212 (transmembrane protein 212)
- NAPG (NSF attachment protein gamma)
- NAA25 (N-alpha-acetyltransferase 25, NatB auxiliary subunit)
- CSPG4P12 (chondroitin sulfate proteoglycan 4 pseudogene 12)
- RUFY2 (RUN and FYVE domain containing 2)
- LRIG2 (leucine rich repeats and immunoglobulin like domains 2)
- GSTO2 (glutathione S-transferase omega 2)
- GAN (gigaxonin)
- RPAP2 (RNA polymerase II associated protein 2)
